Organism: Macaca mulatta
Source: Gene Ontology annotations
Aspect: biological process
Evidence codes: IBA biological aspect of ancestor; IEA electronic annotation

Genes annotated directly (2):
- NALCN (sodium leak channel, non-selective): involved in, IBA
- NPS (neuropeptide S): involved in, IBA

Genes annotated directly: involved in, IEA (4):
CRHR1, KIF5B, NLGN2, ZDHHC12

GO term: positive regulation of synaptic transmission, GABAergic
Any process that activates, maintains or increases the frequency, rate or extent of GABAergic synaptic transmission, the process of communication from a neuron to another neuron across a synapse using the neurotransmitter gamma-aminobutyric acid (GABA).
Identifier: GO:0032230
Synonyms: up regulation of synaptic transmission, GABAergic; up-regulation of synaptic transmission, GABAergic; upregulation of synaptic transmission, GABAergic
Parent terms: is a regulation of synaptic transmission, GABAergic; is a positive regulation of synaptic transmission
Regulates: positively regulates synaptic transmission, GABAergic
